# Aicardi-Goutieres Syndrome

Organism: Homo sapiens
Source: Harmonizome dataset DisGeNET Gene-Disease Associations
Set type: disease
Association: gene-disease associations curated from genetic association studies
Measurement: genetic association by data aggregation from genome-wide association and other genetic association studies

An autosomal recessive disease that is a genetically heterogeneous encephalopathy characterized in its most severe form by cerebral atrophy, leukodystrophy, intracranial calcifications, chronic cerebrospinal fluid (CSF) lymphocytosis, increased CSF alpha-interferon, and negative serologic investigations for common prenatal infections. (Human Disease Ontology, DOID_0050629)

Genes (104):
ATRIP GGTLC3 WRN MME NUDT11 LOC102724197 RASD1 MMP3 CST3 BDNF MAP2K1 CRK COL4A1 CCK ARK2N HMGCR IFNB1 RNF19A NGF GPT CLDN4 ADARB1 JAG1 LARS1 GRAP2
IGLON5 NUP35 BCL2 MAF FOXP1 IFNA13 CLDN7 CTNNB1 NOTCH2 CTSD CCND1 POLDIP2 CASP8 HHIP AHSA1 STING1 CASP3 SAMHD1 RCOR1 LARS2 CYP7A1 IFNA1 MIA NUP98 LIG4
THOP1 SLC17A6 CGAS CCKBR NOTCH3 GHRH CLDN1 SERPINA1 LATS2 CBLIF MMP2 BBC3 MAPK14 CABIN1 TP53 PLAAT4 TKTL1 RPS19 CLDN6 PLEKHM2 FOXA2 IFIT2 RNASEH2C ZMYM3 TREX1
PTGS2 CST7 RNASET2 RIGI SNW1 RNASEH2A MAPK1 HOOK2 GAST AHR GAD2 IFIH1 BACE2 CXCL8 CASP9 RNASEH2B SPHKAP IL6 AIMP2 INPP5K GGT1 DNM1L TNF FMR1 FOXO3
GGTLC1 USP18 ADAR ROBO3

Link: https://www.disgenet.org/browser/0/1/0/C0796126
